# AAUGGGG

Organism: Sus scrofa
Source: miEAA, miRBase Seed family mature

microRNAs (1):
- ssc-miR-9793-5p
